Alprostadil
Homo sapiens, Harmonizome dataset CTD Gene-Chemical Interactions

Link: http://ctdbase.org/detail.go?type=chem&acc=D000527
Set type: chemical
Association: gene-chemical associations by manual literature curation
Measurement: association by literature curation

Genes (13):
REN NPPA NPPB AGT TNF CASP3 NOS2 IL6 NFKBIA VASP ABCC4 ADRB2 RELA
